Aphasia
Homo sapiens, Enrichr library DisGeNET

Set type: genes associated with a disease
Resource: https://www.disgenet.org

Genes (26):
GRN, SLC20A2, ADAMTS2, NOTCH3, PLEC, ADA2, EHMT1, GAA, L1CAM, SMARCA2, PRNP, SLC16A2, MSLN, PLAT, ATP1A2, BDNF, KRAS, FGFR1, CKAP2L, GRIN2A, TCF4, S100A4, CNKSR2, ACTB, APOE,
ACTG1
